Organism: Homo sapiens
Source: Enrichr library ARCHS4 TFs Coexp
Set type: genes whose expression correlates most with the named gene across public RNA-seq samples
Resource: http://amp.pharm.mssm.edu/archs4

Genes (299):
NDUFV3, ZNF382, ATP1A4, ZNF713, USP8, USHBP1, XKR9, KB-1980E6.2, NEDD4, NEK5, ORC4, FBXO48, EFCAB12, GEMIN6, TAF8, RP11-586D19.1, WTIP, ZBTB25, LRMDA, PPP5D1P, C1orf167, KIR3DX1, OR7E94P, RP11-77H9.1, PCDHB1,
C15orf40, TMEM212, CCDC125, GTF2IRD2B, CFAP92, CCDC30, FAM228B, WDR97, TMEM120B, NPFFR1, RP11-15G8.1, TRIM73, SH2D3A, RP11-386I23.1, PLA2G4C, HYKK, HTN1, MORN3, TCEANC2, LRRC36, PDE11A, ZNF8, ZNF891, AC111200.2, SLC14A2,
OR7D2, PARP15, RILPL1, AKR1B15, MTRFR, RP11-566K19.12, MSH5, TSLIG3C, CFAP69, MORC4, MYLK3, RP1-34L19.1, PGBD4, AP005901.1, ACOT11, CTD-2245F17.3, CFAP74, ASB18, GATAD1, KIF6, RP11-331G2.6, IGHVII-30-43, KPNA5, CYB5R5, RPS6KA5,
RP11-153I24.5, ABCC9, RPP14, LRTOMT, TCAF2, L2HGDH, PXMP4, TMEM116, MGAT4C, ZNF283, ZDHHC24, CFAP97D1, F2RL3, ZNF383, ZNF562, ZNF814, LYRM7, PCDHA4, ZNF347, NMNAT1, WDPCP, ZNF969P, AGO3, NOS1, MDM4,
RP11-153M7.3, FBXL18, MRPS17P1, ZNF674, FBXL20, HNRNPA1P54, PAAF1, POLN, C2orf92, AC110926.4, RP11-270M14.1, PDCD6IPP2, MPV17L, ZNF333, ZNF37BP, KIAA1328, YWHAQP5, RP11-484L7.2, ZNF320, CNKSR3, SLC60A2, CLN3, SBF2, C4orf36, COL28A1,
ZNF726, CEACAM22P, ADAMTS4, FAM221A, RP11-339B9.1, AC156455.2, PRR19, KCTD19, CICP27, CTC-281F24.3, RP11-2I17.1, C2orf81, GK5, SLC9A4, PCDHGA6, ORAI2, MPLKIP, LRRC57, RP11-111M22.2, WHAMMP3, P2RX5-TAX1BP3, DHODH, ZBTB8A, BCAS4, KCNG4,
DACT3, RP11-570L14.1, C2CD3, ORC6, TSPAN10, ZBTB8B, CHST12, GPR137C, TMPRSS11BNL, ZNF785, PGPEP1, RP5-1000K24.2, CMC2, ABCA9, ZC3H11D, CRPPA, ZNF850, HERC2P8, KLHL33, SLC52A1, SSTR2, ADAMTSL3, DMAC2L, C5AR2, ACBD7,
SLC25A16, NKAP, SLC25A45, DISP2, SPATA6L, HCAR1, KCNK6, CMB9-22P13.1, PEX26, IZUMO2, PCDHB13, PDZD7, FTO, SLC24A4, SLFN12L, GNRHR2, SLC35E3, AL354828.2, RP11-286N22.8, SHISA9, CCNB3P1, LINC02210, ADGRD2, TLCD2, HELB,
CATIP, HINFP, OPA3, KCNA7, MTCO1P25, XPNPEP3, ALG14, KIAA2012, INO80C, GYG2P1, RNF115, TCF23, ZNF431, ZNF445, ZKSCAN3, RASGRP3, ZNF556, ZNF791, MGC2752, ODF2L, ZNF99, NUGGC, ZNF506, DAPK2, CFAP221,
SPC25, PKD1L2, OLA1P2, NSRP1, ZNF527, AP4S1, FAM241A, SPIRE2, CTD-2521M24.4, TMEM213, DOCK8-AS1, PLIN5, ZNF716, CLN5, RASEF, PCDHGA8, TMEM105, SPINK9, RP11-1348G14.1, CYSLTR1, ZNF829, TRIM72, RNFT2, PDE4C, CATSPERG,
ZNF26, OPHN1, YIPF4, SPRYD4, MCF2L2, SIGLEC8, ZNF396, POLR2J3, ZNF788P, ABC7-42404400C24.1, SLC27A5, PTGES3L, RPSAP36, METTL2B, EFCAB11, MTO1, ZNF844, AP1M1, SHE, HERC2P5, AC073065.3, CATSPER2, MAS1, HMGB1P39, ASB3,
MAPKAPK5, ZNF665, TBC1D8B, ZNF70, ZNF766, SPACA6, METTL21A, GABPB2, CCDC122, TMEM266, ZNF793, TOGARAM2, CDKL5, TMEM192, CRYBB2P1, SLC36A2, RAD51D, LRRC74B, MBD5, ZNF554, RP11-307A17.2, ZNF774, LYPD5, OLA1P3

Gene set: GTF2IRD2 human tf ARCHS4 coexpression
